Organism: Homo sapiens
Source: miEAA, GO Annotations indirect mature

microRNAs (2):
hsa-miR-324-3p, hsa-miR-93-5p

microRNA set: negative regulation of natural killer cell degranulation (GO:0043322)
